Organism: Homo sapiens
Source: MSigDB 2026.2.Hs, GO biological process

Members (21):
- AURKB (aurora kinase B)
- AURKC (aurora kinase C)
- BIRC5 (baculoviral IAP repeat containing 5)
- CDCA8 (cell division cycle associated 8)
- DYNC1H1 (dynein cytoplasmic 1 heavy chain 1)
- DYNC1I1 (dynein cytoplasmic 1 intermediate chain 1)
- DYNC1I2 (dynein cytoplasmic 1 intermediate chain 2)
- DYNC1LI1 (dynein cytoplasmic 1 light intermediate chain 1)
- DYNLL1 (dynein light chain LC8-type 1)
- DYNLL2 (dynein light chain LC8-type 2)
- DYNLRB1 (dynein light chain roadblock-type 1)
- DYNLRB2 (dynein light chain roadblock-type 2)
- DYNLT1 (dynein light chain Tctex-type 1)
- DYNLT3 (dynein light chain Tctex-type 3)
- GEN1 (GEN1 structure-specific endonuclease)
- INCENP (inner centromere protein)
- MAD1L1 (mitotic arrest deficient 1 like 1)
- MAD2L1 (mitotic arrest deficient 2 like 1)
- NDC80 (NDC80 kinetochore complex component)
- TPR (translocated promoter region, nuclear basket protein)
- XRCC3 (X-ray repair cross complementing 3)

Set: GOBP_POSITIVE_REGULATION_OF_MITOTIC_CELL_CYCLE_SPINDLE_ASSEMBLY_CHECKPOINT
positive regulation of mitotic cell cycle spindle assembly checkpoint
Exact source: GO:0090267
